Organism: Homo sapiens
Source: CellMarker 2.0
Tissue: Spinal cord
Condition: normal

Marker genes (2):
- COL11A2 (collagen type XI alpha 2 chain): experiment (PMID 34605607)
- PDGFRB (platelet derived growth factor receptor beta): experiment (PMID 34605607)

Cell type: Meningeal cell, Spinal cord
Papers: Single-cell analysis reveals dynamic changes of neural cells in developing human spinal cord. EMBO reports 2021 (PMID 34605607)
